GO term: maintenance of protein location
Species: Macaca mulatta
Database: Gene Ontology annotations
Description: Any process in which a protein is maintained in a location and prevented from moving elsewhere. These include sequestration, stabilization to prevent transport elsewhere and the active retrieval of proteins that do move away.
Identifier: GO:0045185
Parent terms: is a maintenance of location; part of intracellular protein localization
Child terms with annotated genes: maintenance of protein location in cell (39)
Aspect: biological process
Evidence codes: IEA electronic annotation

Genes annotated directly (2):
- CHRD (chordin): involved in, IEA
- SP100 (SP100 nuclear antigen): involved in, IEA

Further genes annotated to more specific terms (38):
- ARL2BP (ADP ribosylation factor like GTPase 2 binding protein)
- SUPT7L (SPT7 like, STAGA complex subunit gamma)
- OS9 (OS9 endoplasmic reticulum lectin)
- COG7 (component of oligomeric golgi complex 7)
- MDFI (MyoD family inhibitor)
- SUN1 (Sad1 and UNC84 domain containing 1)
- HNRNPU (heterogeneous nuclear ribonucleoprotein U)
- TAF3 (TATA-box binding protein associated factor 3)
- HSPA5 (heat shock protein family A (Hsp70) member 5)
- KDELR2 (KDEL endoplasmic reticulum protein retention receptor 2)
- SORL1 (sortilin related receptor 1)
- GOLPH3 (golgi phosphoprotein 3)
- TOPORS (TOP1 binding arginine/serine rich protein, E3 ubiquitin ligase)
- INSIG1 (insulin induced gene 1)
- AKT1 (AKT serine/threonine kinase 1)
- HK2 (hexokinase 2)
- SYNE1 (spectrin repeat containing nuclear envelope protein 1)
- SUN2 (Sad1 and UNC84 domain containing 2)
- PARK7 (Parkinsonism associated deglycase)
- PGR (progesterone receptor)
- HK1 (hexokinase 1)
- CCDC88A (coiled-coil domain containing 88A)
- BBS4 (Bardet-Biedl syndrome 4)
- SRGN (serglycin)
- ERLEC1 (endoplasmic reticulum lectin 1)
- KDELR3 (KDEL endoplasmic reticulum protein retention receptor 3)
- PINK1 (PTEN induced kinase 1)
- BARD1 (BRCA1 associated RING domain 1)
- RER1 (retention in endoplasmic reticulum sorting receptor 1)
- INSIG2 (insulin induced gene 2)
- TSPO (translocator protein)
- KDELR1 (KDEL endoplasmic reticulum protein retention receptor 1)
- FAM76B (family with sequence similarity 76 member B)
- ARL2 (ADP ribosylation factor like GTPase 2)
- TAF8 (TATA-box binding protein associated factor 8)
- RIT2 (Ras like without CAAX 2)
- ANK3 (ankyrin 3)
- RANGAP1 (Ran GTPase activating protein 1)
